microRNA set: LAIR1
Species: Homo sapiens
Database: miEAA, miRTarBase mature

microRNAs (20):
- hsa-miR-1224-3p
- hsa-miR-150-5p
- hsa-miR-181a-2-3p
- hsa-miR-186-3p
- hsa-miR-197-3p
- hsa-miR-1976
- hsa-miR-3160-5p
- hsa-miR-3692-3p
- hsa-miR-378a-5p
- hsa-miR-4436b-5p
- hsa-miR-4454
- hsa-miR-6509-3p
- hsa-miR-6511a-3p
- hsa-miR-6511b-3p
- hsa-miR-6778-3p
- hsa-miR-6790-3p
- hsa-miR-6808-3p
- hsa-miR-6821-3p
- hsa-miR-744-5p
- hsa-miR-7973
